# dilated cardiomyopathy 1II

Organism: Homo sapiens
Source: GenCC gene-disease validity submissions

Genes (1):
- CRYAB (crystallin alpha B): limited (autosomal dominant, Labcorp Genetics (formerly Invitae)) PMID:14681890 PMID:16483541

Identifier: MONDO:0014073
